Organism: Homo sapiens
Source: BloodGen3 blood transcription modules
Method: co-expression across 16 blood transcriptome conditions

Genes (53):
LPAR2, RAF1, MBD6, PILRA, ALOX5, XPO6, ZNF467, ZYX, USP10, RAB24, LAMP2, NUMB, IGSF6, RTN3, FAM53C, NARF, SKAP2, NCF1C, TBXAS1, LILRB3, TLR8, SIRPA, CRISPLD2, MBOAT7, ITGAX,
ULK1, SSH2, PFKFB4, CHST15, TMEM71, ABTB1, CXCL16, CEBPD, TNFRSF1A, ADGRE2, SLC12A9, MYO1F, IL13RA1, SVIL, RNF130, VSIR, FRAT2, TIMP2, IGF2R, ARAP3, TSEN34, ZNF746, UBN1, SLC25A44, NDEL1,
MXD1, STX3, ATG16L2

Module: M12.10 Inflammation
Module aggregate: A35
